Organism: Bos taurus
Source: Gene Ontology annotations
Aspect: biological process
Evidence codes: IEA electronic annotation; ISS sequence or structural similarity

Genes annotated directly (1):
- PUS7 (pseudouridine synthase 7): involved in, IEA; ISS

Further genes annotated to more specific terms (1):
CER1

GO term: regulation of mesoderm development
Any process that modulates the frequency, rate or extent of mesoderm development.
Identifier: GO:2000380
Parent terms: is a regulation of developmental process
Regulates: regulates mesoderm development
Child terms with annotated genes: negative regulation of mesoderm development (1)
